Organism: Mus musculus
Source: Alliance of Genome Resources disease annotations
Evidence codes: IEA electronic annotation

Associated genes (1):
- Fancb: implicated via orthology, IEA based on FANCB (Hsa)

Disease: Fanconi anemia complementation group B
A Fanconi anemia that has material basis in mutation in the FANCB gene on chromosome Xp22.
Identifier: DOID:0111098
Synonyms: FA2; FACB; FANCB; Fanconi pancytopenia type 2
Parent terms: is a X-linked recessive disease; is a Fanconi anemia
